Organism: Danio rerio
Source: Alliance of Genome Resources curated wild-type expression
Aspect: zebrafish anatomy

Genes expressed here (75):
- gal (galanin and GMAP prepropeptide): (Larval:Protruding-mouth, immunohistochemistry) PMID:22522977; (Larval:Day 4, immunohistochemistry) PMID:22522977; 2 more
- gfra1a (gdnf family receptor alpha 1a): (Adult, RNA in situ) PMID:20572899
- pcdh17 (protocadherin 17): (Adult, RNA in situ) PMID:25612302
- cadm2b (cell adhesion molecule 2b): (Adult, RNA in situ) PMID:18095341
- id1 (inhibitor of DNA binding 1, HLH protein): (Adult, RNA in situ) PMID:26107416
- cyp19a1b (cytochrome P450 family 19 subfamily A member 1b): (Adult, RNA in situ) PMID:15474538
- nms (neuromedin S): (Adult, RNA in situ) PMID:26415865
- pmchl (pro-melanin-concentrating hormone, like): (Adult, RNA in situ) PMID:31030196
- htr1d (5-hydroxytryptamine receptor 1D): (Adult, RNA in situ) PMID:18839395
- auts2a (activator of transcription and developmental regulator AUTS2 a): (Juvenile:Days 30-44, RNA in situ) PMID:28626003
- id3 (inhibitor of DNA binding 3): (Adult, RNA in situ) PMID:26107416
- gnaq (G protein subunit alpha q): (Adult, immunohistochemistry) PMID:36437928
- anos1a (anosmin 1a): (Adult, RNA in situ) PMID:22472058
- adgrl3.1 (adhesion G protein-coupled receptor L3.1): (Adult, RNA in situ) PMID:22508465
- bpifcl (BPI fold containing family C, like): (Adult, RNA in situ) PMID:28801581; (Juvenile:Days 45-89, RNA in situ) PMID:28801581
- agrp (agouti related neuropeptide): (Adult, RNA in situ) PMID:29329911; (Adult, RNA in situ) PMID:35293264; 1 more
- prok2 (prokineticin 2): (Adult, RNA in situ) PMID:20102264
- gad1b (glutamate decarboxylase 1b): (Adult, RNA in situ) PMID:19673006
- smim20 (small integral membrane protein 20): (Adult, RNA in situ) PMID:33385537
- esr2a (estrogen receptor 2a): (Adult, RNA in situ) PMID:12021076
- hsd11b2 (hydroxysteroid 11-beta dehydrogenase 2): (Adult, RNA in situ) PMID:23042946
- gfod1 (Gfo/Idh/MocA-like oxidoreductase domain containing 1): (Adult, RNA in situ) PMID:32197942
- hrh3 (histamine receptor H3): (Adult, RNA in situ) PMID:32743878
- prr12b (proline rich 12b): (Adult, RNA in situ) PMID:38674426
- gfod2 (Gfo/Idh/MocA-like oxidoreductase domain containing 2): (Adult, RNA in situ) PMID:32197942
- grm8b (glutamate metabotropic receptor 8b): (Adult, RNA in situ) PMID:35769333
- cadm2a (cell adhesion molecule 2a): (Adult, RNA in situ) PMID:18095341
- lepr (leptin receptor): (Adult, RNA in situ) PMID:25421126
- ntsr1 (neurotensin receptor 1 (high affinity)): (Adult, RNA in situ) PMID:31030196
- dre-mir-139 (microRNA 139): (Adult, RNA in situ) PMID:17711588
- gnrh3 (gonadotropin-releasing hormone 3): (Adult, immunohistochemistry) PMID:26157069
- dre-mir-107 (microRNA 107): (Hatching:Long-pec, RNA in situ) PMID:25662174
- gdnfa (glial cell derived neurotrophic factor a): (Adult, immunohistochemistry) PMID:18072082
- adra2a (adrenoceptor alpha 2A): (Adult, immunohistochemistry) PMID:18300261
- cdh6 (cadherin 6): (Adult, RNA in situ) PMID:25612302
- mtnr1bb (melatonin receptor 1Bb): (Adult, RNA in situ) PMID:19966231
- id2a (inhibitor of DNA binding 2a): (Adult, RNA in situ) PMID:26107416
- spred2b (sprouty related EVH1 domain containing 2b): (Adult, RNA in situ) PMID:27427471
- lrrtm4l1 (leucine rich repeat transmembrane neuronal 4 like 1): (Adult, RNA in situ) PMID:40183503
- dre-mir-222 (microRNA 222): (Adult, RNA in situ) PMID:17711588
- prr12a (proline rich 12a): (Adult, RNA in situ) PMID:38674426
- npvf (neuropeptide VF precursor): (Adult, immunohistochemistry) PMID:28430864
- fbrsl1 (fibrosin like 1): (Juvenile:Days 30-44, RNA in situ) PMID:28626003
- anos1b (anosmin 1b): (Adult, RNA in situ) PMID:22472058
- cadm4 (cell adhesion molecule 4): (Adult, RNA in situ) PMID:18095341
- dre-mir-221 (microRNA 221): (Adult, RNA in situ) PMID:17711588
- pin1 (peptidylprolyl cis/trans isomerase, NIMA-interacting 1): (Adult, immunohistochemistry) PMID:28426725
- auts2b (activator of transcription and developmental regulator AUTS2 b): (Juvenile:Days 30-44, RNA in situ) PMID:28626003
- fbrs (fibrosin): (Juvenile:Days 30-44, RNA in situ) PMID:28626003
- grm8a (glutamate metabotropic receptor 8a): (Adult, RNA in situ) PMID:35769333
- dre-mir-153a (microRNA 153a): (Adult, RNA in situ) PMID:17711588
- pcdh19 (protocadherin 19): (Adult, RNA in situ) PMID:25612302
- htr1ab (5-hydroxytryptamine receptor 1A b): (Adult, RNA in situ) PMID:18839395
- cadm1b (cell adhesion molecule 1b): (Adult, RNA in situ) PMID:18095341
- rbfox1 (RNA binding fox-1 homolog 1): (Adult, RNA in situ) PMID:38374212
- esr1 (estrogen receptor 1): (Adult, RNA in situ) PMID:12021076
- slco1c1 (solute carrier organic anion transporter family, member 1C1): (Adult, RNA in situ) PMID:31797746
- pmch (pro-melanin-concentrating hormone): (Adult, immunohistochemistry) PMID:19827161
- septin8a (septin 8a): (Adult, RNA in situ) PMID:28414113
- nts (neurotensin): (Larval:Day 6, RNA in situ) PMID:25421126; (Adult, RNA in situ) PMID:25421126; 1 more
- tac3a (tachykinin precursor 3a): (Adult, RNA in situ) PMID:22689988; (Adult, RNA in situ) PMID:22430310
- zbtb18 (zinc finger and BTB domain containing 18): (Adult, RNA in situ) PMID:26107416
- ednraa (endothelin receptor type Aa): (Adult, RNA in situ) PMID:30816294
- pgr (progesterone receptor): (Adult, immunohistochemistry) PMID:22140581; (Adult, immunohistochemistry) PMID:19741205
- gfra1b (gdnf family receptor alpha 1b): (Adult, RNA in situ) PMID:20572899
- tac3b (tachykinin precursor 3b): (Adult, RNA in situ) PMID:22430310
- fosab (Fos proto-oncogene, AP-1 transcription factor subunit b): (Adult, RNA in situ) PMID:28502661
- hcrt (hypocretin neuropeptide precursor): (Adult, RNA in situ) PMID:19966231
- kiss1ra (KISS1 receptor a): (Adult, immunohistochemistry) PMID:31471710
- mtnr1ba (melatonin receptor type 1Ba): (Adult, RNA in situ) PMID:19966231
- cadm3 (cell adhesion molecule 3): (Adult, RNA in situ) PMID:18095341
- armc9 (armadillo repeat containing 9): (Adult, RNA in situ) PMID:28625504
- opn5 (opsin 5): (Adult, RNA in situ) PMID:27167972
- id4 (inhibitor of DNA binding 4): (Adult, RNA in situ) PMID:26107416
- septin8b (septin 8b): (Adult, RNA in situ) PMID:28414113

Structure: periventricular nucleus
Diencephalic nucleus which is the periventricular part of the ventral hypothalamic zone. From Neuroanatomy of the Zebrafish Brain.
Identifier: ZFA:0000260
Synonyms: periventricular nuclei; ventral zone of periventricular hypothalamus
Parent terms: is a diencephalic nucleus; part of ventral hypothalamic zone
